Organism: Mus musculus
Source: Gene Ontology annotations
Aspect: biological process
Evidence codes: IBA biological aspect of ancestor; IEA electronic annotation; IMP mutant phenotype; ISO sequence orthology; ISS sequence or structural similarity

Genes annotated directly (4):
- Fmn1 (formin 1): involved in, IBA
- Fmn2 (formin 2): involved in, IMP PMID:21620703; ISS; IBA; IEA; 1 more
- Spire1 (spire type actin nucleation factor 1): involved in, IMP PMID:21620703; ISO
- Spire2 (spire type actin nucleation factor 2): involved in, IMP PMID:21620703; ISS; IEA; ISO

GO term: formin-nucleated actin cable assembly
The aggregation, arrangement and bonding together of a set of components to form a formin-nucleated actin cable. A formin-nucleated actin cable is an actin filament bundle that consists of short filaments organized into bundles of uniform polarity, and is nucleated by formins.
Identifier: GO:0070649
Synonyms: formin-nucleated actin cable formation
Parent terms: is a parallel actin filament bundle assembly; is a formin-nucleated actin cable organization
